Organism: Homo sapiens
Source: Harmonizome dataset GO Molecular Function Annotations 2025
Set type: molecular function
Association: gene-molecular function associations from curated gene annotations
Measurement: association by literature curation

Genes (23):
- LIPN (lipase family member N)
- LIPF (lipase F, gastric type)
- DAGLA (diacylglycerol lipase alpha)
- PNPLA1 (patatin like domain 1, omega-hydroxyceramide transacylase)
- LIPG (lipase G, endothelial type)
- LIPM (lipase family member M)
- DAGLB (diacylglycerol lipase beta)
- AADAC (arylacetamide deacetylase)
- PNPLA4 (patatin like domain 4, phospholipase and triacylglycerol lipase)
- LIPE (lipase E, hormone sensitive type)
- DDHD2 (DDHD domain containing 2)
- PNPLA5 (patatin like domain 5, triacylglycerol lipase)
- PNLIP (pancreatic lipase)
- LPL (lipoprotein lipase)
- LIPC (lipase C, hepatic type)
- LIPK (lipase family member K)
- PNLIPRP1 (pancreatic lipase related protein 1)
- PNPLA3 (patatin like domain 3, 1-acylglycerol-3-phosphate O-acyltransferase)
- CEL (carboxyl ester lipase)
- PNLIPRP2 (pancreatic lipase related protein 2 (gene/pseudogene))
- ABHD5 (abhydrolase domain containing 5, lysophosphatidic acid acyltransferase)
- PNLIPRP3 (pancreatic lipase related protein 3)
- PNPLA2 (patatin like domain 2, triacylglycerol lipase)

Gene set: triacylglycerol lipase activity
Link: http://amigo.geneontology.org/amigo/term/GO:0004806
